Organism: Rattus norvegicus
Source: Alliance of Genome Resources disease annotations
Evidence codes: IEA electronic annotation

Associated genes (2):
- Tpm2 (tropomyosin 2): implicated via orthology, IEA based on TPM2 (Hsa)
- Tpm3 (tropomyosin 3): implicated via orthology, IEA based on TPM3 (Hsa)

Disease: congenital myopathy 4A
A congenital myopathy that is characterized by skeletal muscle weakness, particularly in the muscles of the shoulders, upper arms, hips, and thighs.
Identifier: DOID:0080102
Synonyms: CFTD; CMYO4A; congenital fiber-type disproportion; congenital myopathy 4A, autosomal dominant; congenital myopathy with fiber-type disproportion; SEPN1-related disorders
Parent terms: is a autosomal dominant disease; is a physical disorder; is a congenital myopathy
